TRETOQUINOL
Homo sapiens, Probes & Drugs

Targets (18):
- ADRA2B (adrenoceptor alpha 2B): biochemical pActivity 5.0
- DRD3 (dopamine receptor D3): biochemical pActivity 5.74
- DRD5 (dopamine receptor D5): biochemical pActivity 5.3
- ADRB2 (adrenoceptor beta 2): biochemical pActivity 7.51
- OPRM1 (opioid receptor mu 1): biochemical pActivity 4.81
- ADRA1A (adrenoceptor alpha 1A): biochemical pActivity 5.0
- ADRB1 (adrenoceptor beta 1): biochemical pActivity 7.51
- HTR1A (5-hydroxytryptamine receptor 1A): biochemical pActivity 5.14
- DRD1 (dopamine receptor D1): biochemical pActivity 5.3
- ADRA2A (adrenoceptor alpha 2A): biochemical pActivity 5.0
- DRD2 (dopamine receptor D2): biochemical pActivity 5.3
- DRD4 (dopamine receptor D4): biochemical pActivity 5.3
- ADRB3 (adrenoceptor beta 3): biochemical pActivity 7.51
- TBXA2R (thromboxane A2 receptor): biochemical pActivity 6.65
- PTGS1 (prostaglandin-endoperoxide synthase 1): biochemical pActivity 5.28
- ADRA2C (adrenoceptor alpha 2C): biochemical pActivity 5.0
- ADRA1B (adrenoceptor alpha 1B): biochemical pActivity 5.0
- ADRA1D (adrenoceptor alpha 1D): biochemical pActivity 5.0
